Organism: Xenopus tropicalis
Source: Gene Ontology annotations
Aspect: biological process
Evidence codes: IEA electronic annotation

Genes annotated directly (1):
- nbas (NBAS subunit of NRZ tethering complex): acts upstream of or within, IEA

GO term: negative regulation of nuclear-transcribed mRNA catabolic process, nonsense-mediated decay
Any process that stops, prevents or reduces the frequency, rate or extent of nuclear-transcribed mRNA catabolic process, nonsense-mediated decay.
Identifier: GO:2000623
Synonyms: negative regulation of mRNA breakdown, nonsense-mediated decay; negative regulation of mRNA catabolic process, nonsense-mediated; negative regulation of mRNA catabolism, nonsense-mediated; negative regulation of mRNA degradation, nonsense-mediated decay; negative regulation of nonsense-mediated mRNA decay; negative regulation of nuclear mRNA catabolic process, nonsense-mediated decay
Parent terms: is a negative regulation of mRNA catabolic process; is a regulation of nuclear-transcribed mRNA catabolic process, nonsense-mediated decay
Regulates: negatively regulates nuclear-transcribed mRNA catabolic process, nonsense-mediated decay
